# Ferritin measurement

Organism: Homo sapiens
Source: DisGeNET, all sources
Class: Laboratory Procedure

Score 0.1 to 0.3 (10):
- EPS8 (EGFR pathway substrate 8, signaling adaptor)
- HFE (homeostatic iron regulator)
- PMS1 (PMS1 homolog 1, mismatch repair system component)
- SLC17A1 (solute carrier family 17 member 1)
- CLDN10 (claudin 10)
- DHX38 (DEAH-box helicase 38)
- IGLV10-54 (immunoglobulin lambda variable 10-54)
- TXNL4B (thioredoxin like 4B)
- TEX14 (testis expressed 14, intercellular bridge forming factor)
- TMPRSS6 (transmembrane serine protease 6)

UMLS: C0373607
